Set: serine-type peptidase activity (GO:0008236)
Species: Danio rerio
Database: FishEnrichr library GO Molecular Function 2018
Set type: genes annotated to a Gene Ontology molecular function

Genes (53):
si:ch73-182e20, zgc:163079, LOC100004427, si:dkey-32n7, zgc:92590, prss59, tysnd1, zgc:171509, si:dkey-16l2, hp, zgc:154142, si:dkey-33m11, mst1, prss1, masp1, plg, LOC103908930, zgc:165423, zgc:100868, si:dkey-57c15, hgfa, zgc:112285, ela3l, f2, si:ch211-51a6,
zgc:112038, hgfb, cela1.1, tpp1, plat, zgc:123217, LOC560023, masp2, cela1.4, st14b, plaua, si:dkeyp-93a5, zgc:123295, zmp:0000001088, zgc:153968, rhbdf1a, cela1.6, cela1.3, c1s.2, si:ch73-127m5, ela2, habp2, c1r, rhbdf1b, plaub,
cela1.5, pik3ip1, zgc:92313
